Gene list: Increased IgE Level MP:0002497
Species: Mus musculus
Database: Enrichr library MGI Mammalian Phenotype Level 4 2024
Set type: genes associated with a phenotype
Resource: http://www.informatics.jax.org/

Genes (69):
Abcb1b, Asf1b, Bcl10, Bhlhe40, Blk, Btk, Cabin1, Ccr7, Ccr4, Col17a1, Ctse, Cxcr2, Dck, Dock2, Dsg3, Dsg4, Efhd2, Enpp3, Fasl, Fcer1g, Fcer2a, Foxp3, Ifit2, Ifitm1, Ifng,
Ikzf3, Il10, Il13ra2, Il2, Il21, Il21r, Il2rb, Il31ra, Il4ra, Il6st, Itgb2, Jak3, Lat, Lcp2, Lepr, Lpar2, Lyn, Mmp9, Myd88, Nfatc2, Nfkb1, Nfkbia, Nfkbiz, Nipal3, Pigr,
Pik3cd, Pld4, Ppia, Ptpn22, Rabgef1, Rasgrp1, Relb, Retnlb, Rora, Runx3, Sema4b, Stat6, Stk4, Tg, Tmem79, Tnfrsf21, Tnip1, Was, Zap70
